Nodular melanoma
Homo sapiens, Enrichr library Rare Diseases GeneRIF Gene Lists

Set type: genes associated with a disease
Resource: https://www.ncbi.nlm.nih.gov/gene/about-generif

Genes (88):
MIR375, P2RX5, CD34, ABCB5, TERT, GSTT1, TP53, NES, APOD, HAS2, CDH1, NTRK1, MDM2, CAP2, RPS6KA1, WT1, P2RY2, FXYD5, NFE2L2, CYP24A1, VDR, LAMP1, EGFR, RB1, CXCR4,
RAC1, RET, BCL2, DPP4, HMOX2, ITGB3, SKP2, SF3B1, MTAP, FGFR4, DMBT1, INSM1, RBM3, GSTP1, FAS, EPAS1, SOX10, P2RY1, CENPF, NLRP3, TRPM1, P2RX7, BCL2L11, PTTG1, CDKN2A,
MYH10, GLI1, CCND1, KIR2DL3, MMP16, BRAF, CDH3, SERPINB5, VEGFA, MMP13, IL1B, FGF2, HAS1, CHRM3, PTGS2, ITGAV, HIF1A, MAP1LC3A, ROS1, BECN1, MIR340, HRAS, PGF, KIT, PIWIL3,
IL18, ID1, CDC7, MC1R, NRAS, HMOX1, CDKN1B, MCM4, CTNNB1, CARD8, MKI67, GSTM1, NLRP1
